Gene list: idh1
Organism: Homo sapiens
Source: Harmonizome dataset GeneRIF Biological Term Annotations
Set type: biological term
Association: gene-biological term associations from literature-supported statements describing functions of genes
Measurement: association by literature curation
isocitrate dehydrogenase 1 (NADP+), soluble. Isocitrate dehydrogenases catalyze the oxidative decarboxylation of isocitrate to 2-oxoglutarate. These enzymes belong to two distinct subclasses, one of which utilizes NAD(+) as the electron acceptor and the other NADP(+). Five isocitrate dehydrogenases have been reported: three NAD(+)-dependent isocitrate dehydrogenases, which localize to the mitochondrial matrix, and two NADP(+)-dependent isocitrate dehydrogenases, one of which is mitochondrial and the other predominantly cytosolic. Each NADP(+)-dependent isozyme is a homodimer. The protein encoded by this gene is the NADP(+)-dependent isocitrate dehydrogenase found in the cytoplasm and peroxisomes. It contains the PTS-1 peroxisomal targeting signal sequence. The presence of this enzyme in peroxisomes suggests roles in the regeneration of NADPH for intraperoxisomal reductions, such as the conversion of 2, 4-dienoyl-CoAs to 3-enoyl-CoAs, as well as in peroxisomal reactions that consume 2-oxoglutarate, namely the alpha-hydroxylation of phytanic acid. The cytoplasmic enzyme serves a significant role in cytoplasmic NADPH production. Alternatively spliced transcript variants encoding the same protein have been found for this gene. [provided by RefSeq, Sep 2013] (NCBI Entrez Gene Database, 3417)

Genes (22):
RBP1, ASXL1, EGFR, EZH2, BRAF, GLS, CCDC26, FLT3, TP53, MYD88, CBL, NPM1, DNMT3A, MGMT, TET1, IDH2, TET2, KDR, CDKN2A, NCOR2, CRYAB, IDH1
